Organism: Homo sapiens
Source: Enrichr library ProteomicsDB 2020
Set type: proteins with high abundance in a cell line or tissue by mass spectrometry
Resource: https://www.proteomicsdb.org/

Genes (317):
ABCD1, ACADVL, ACO2, ACOX1, ACSL3, ADAM9, ADAT1, ADPGK, AGPS, AHDC1, ALCAM, ALDH18A1, ANKFY1, ANP32A, ANXA2, AP1S3, ARFRP1, ARHGAP39, ARHGEF18, ARL4C, ARL6IP1, ATP6AP2, BARD1, BCOR, BICD1,
BNIP3, BNIP3L, BSG, C1GALT1C1, CA9, CADM1, CALR, CANX, CASZ1, CBFA2T2, CBFB, CCT6B, CD276, CD44, CDC42, CDH2, CHM, CHP1, CHPF, CHPF2, CISD3, CKAP4, CLGN, CNEP1R1, CNN3,
CNRIP1, COL14A1, COL18A1, COL1A1, COL1A2, COL6A1, COL7A1, COLGALT1, COX19, CPA4, CRADD, CRAT, CRTAP, CRYAB, CSPP1, DCBLD2, DDX1, DHCR24, DHRS3, DPYSL3, DPYSL4, DST, DUT, ECE1, ECHS1,
EDEM3, EDIL3, EFEMP1, ELOVL5, EMC9, ENAH, ENO1, EPC1, EPHX1, EVI5, EXT2, FAAP100, FABP7, FAM3A, FAM3C, FBN1, FBXL18, FBXO11, FCER1G, FKBP10, FKBP14, FKBP7, FKBP9, FLG2, FLNA,
FNDC3B, FSCN1, G6PD, GALNT10, GALNT5, GLIPR1, GLS, GNB1, GOLGA7, GOLM2, GPD2, GPX8, GSTM4, GTF2IRD1, HRAS, HRNR, HSD17B12, HSP90B1, HSPA13, HYOU1, IGF2R, IGFBP2, IGSF3, IL1RAP, IRAK1,
ITGA3, ITGAV, ITGB8, JAG1, KDELR1, KDELR2, KDELR3, KDM6A, KIAA0319L, KIAA2013, KIF4A, KRT1, KRT10, KRT2, KRTCAP2, KTN1, LAMA5, LAMP2, LARP6, LATS1, LGALS1, LHFPL2, LIN7C, LMTK2, LOXL2,
LPCAT4, LRRC8A, LYST, MACF1, MAGI3, MAGOH, MAN1A2, MAN1B1, MAN2A1, MANBAL, MANSC1, MAP1B, MCAM, MEST, MGST1, MMP14, MMUT, MOXD1, MRC2, MSN, MTG1, NAT14, NCAM1, NCLN, NDEL1,
NEFL, NF2, NHERF2, NONO, NPLOC4, NPTN, NRP2, NT5DC2, NT5DC3, OCIAD2, OPA1, P3H1, P3H2, P3H4, P4HA1, P4HA2, P4HB, P4HTM, PADI2, PALLD, PDE1C, PDGFRB, PDIA3, PDIA4, PEG10,
PFN2, PGK1, PGM2L1, PGRMC1, PHF12, PHF21A, PIPOX, PKM, PLAU, PLOD1, PLOD2, PLP2, PLS3, PLXNA1, PLXNA2, PLXND1, POLI, POMGNT1, POMK, POR, PPIB, PRAF2, PREP, PSPH, PTGFRN,
PTK7, PVR, PXDN, RAB10, RAB12, RAB14, RAB1A, RAB31, RAB39A, RABAC1, RAC1, RANGRF, RCN1, RDX, REST, RGL2, RHOB, RHOC, RHOT2, RIT1, RNPEP, RPN1, RTN1, SACS, SCD5,
SEC22B, SEC23A, SEL1L3, SELENON, SELENOS, SENP6, SERPINE1, SFPQ, SHMT2, SIK2, SLC16A3, SLC1A5, SLC35F3, SLFN11, SMAD3, SMS, SNX14, SOX9, SPRYD7, SREBF2, SSBP1, STARD13, SUMO2, SV2A, SYNJ2BP,
TAGLN2, TBX3, TENM3, TGFBI, THAP2, TIMM17B, TIMP2, TKT, TM4SF1, TMEM259, TNC, TNRC18, TNRC6C, TOR1B, TP53, TPCN1, TPT1, TRERF1, TRIM16, TRIM2, TSPAN13, TTC21B, TUBA4A, TUSC2, TXNDC12,
TXNDC15, TXNRD1, UAP1, UBE2H, UBE2J2, UPP1, USP33, USP40, VAMP3, VCP, VLDLR, VMA21, WDFY3, XRCC5, XRCC6, ZBTB2, ZYG11B

Gene list: Glioma U-251 MG BTO:0002035 P003815
